Acetylpromazine
Homo sapiens, DSigDB

Evidence: PubChem bioassay activity

Targets (3):
- CYP2D6 (cytochrome P450 family 2 subfamily D member 6 (gene/pseudogene)): Potency 2.5119 uM
- MAPT (microtubule associated protein tau)
- CYP1A2 (cytochrome P450 family 1 subfamily A member 2)
